Cell type: Cytotoxic T cell, Lung, Non-small Cell Lung Cancer
Species: Homo sapiens
Database: CellMarker 2.0
Cell Ontology: CL:0000910
Papers: Development and Validation of an Immune-Based Prognostic Risk Score for Patients With Resected Non-Small Cell Lung Cancer. Frontiers in immunology 2022 (PMID 35401554)
Tissue: Lung
Condition: Non-small Cell Lung Cancer

Marker genes (2):
- CD4 (CD4 molecule): experiment (PMID 35401554)
- CD8A (CD8 subunit alpha): reported as CD8; experiment (PMID 35401554)
